ribosome
Dictyostelium discoideum, Gene Ontology annotations

An intracellular organelle, about 200 A in diameter, consisting of RNA and protein. It is the site of protein biosynthesis resulting from translation of messenger RNA (mRNA). It consists of two subunits, one large and one small, each containing only protein and RNA. Both the ribosome and its subunits are characterized by their sedimentation coefficients, expressed in Svedberg units (symbol: S). Hence, the prokaryotic ribosome (70S) comprises a large (50S) subunit and a small (30S) subunit, while the eukaryotic ribosome (80S) comprises a large (60S) subunit and a small (40S) subunit. Two sites on the ribosomal large subunit are involved in translation, namely the aminoacyl site (A site) and peptidyl site (P site). Ribosomes from prokaryotes, eukaryotes, mitochondria, and chloroplasts have characteristically distinct ribosomal proteins.

Identifier: GO:0005840
Parent terms: is a intracellular membraneless organelle
Child terms with annotated genes: organellar ribosome (41); cytosolic ribosome (93); ribosomal subunit (123)
Aspect: cellular component
Evidence codes: IBA biological aspect of ancestor; IDA direct assay; IEA electronic annotation; ISS sequence or structural similarity

Genes annotated directly (5):
- rps5 (40S ribosomal protein S5): is active in, IBA
- ndkC-2 (NDP kinase): located in, IDA PMID:7733916
- rpl27a (S60 ribosomal protein L27a): located in, IEA; ISS PMID:9836437
- mrps7: is active in, IBA
- ndkC-1 (NDP kinase): located in, IDA PMID:7733916

Genes annotated directly: located in, IEA (102):
- rps30-1 (40S ribosomal protein S30)
- rps3a (40S ribosomal protein S3a)
- DDB_G0269762 (hypothetical protein)
- rps28 (40S ribosomal protein S28)
- rpl27 (S60 ribosomal protein L27)
- rpl10 (S60 ribosomal protein L10)
- mrpl22 (ribosomal protein L22, mitochondrial)
- rplp1B (60S acidic ribosomal protein P1 beta)
- rplP2 (60S acidic ribosomal protein P2)
- rpl26 (S60 ribosomal protein L26)
- rps20 (40S ribosomal protein S20)
- rps15 (40S ribosomal protein S15)
- rpl37A (S60 ribosomal protein L37A)
- rpl32 (S60 ribosomal protein L32)
- mrpl27 (ribosomal protein L27, mitochondrial)
- DDB_G0270622 (hypothetical protein)
- rpl15-2 (S60 ribosomal protein L15)
- mrpl3 (ribosomal protein L3, mitochondrial)
- rpl38 (S60 ribosomal protein L38)
- mrpl21 (ribosomal protein L21, mitochondrial)
- rps19 (40S ribosomal protein S19)
- DDB_G0275673 (hypothetical protein)
- rps29 (40S ribosomal protein S29)
- rpl23 (S60 ribosomal protein L23)
- rps13 (40S ribosomal protein S13)
- mrps8
- rps16 (40S ribosomal protein S16)
- DDB_G0269640 (hypothetical protein)
- rpl36 (S60 ribosomal protein L36)
- rps15a (40S ribosomal protein S15a)
- rps6 (40S ribosomal protein S6)
- mrps17 (ribosomal protein S17, mitochondrial)
- rpl18a (S60 ribosomal protein L18a)
- rps17 (40S ribosomal protein S17)
- mrpl17 (ribosomal protein L17, mitochondrial)
- mrpl14
- mrpl33 (ribosomal protein L33, mitochondrial)
- rps11 (40S ribosomal protein S11)
- rpl35 (S60 ribosomal protein L35)
- rps4 (40S ribosomal protein S4)
- rpl12 (S60 ribosomal protein L12)
- DDB_G0280799 (hypothetical protein)
- mrpl2
- DDB_G0274407 (hypothetical protein)
- mrpl34 (ribosomal protein L34, mitochondrial)
- DDB_G0293090 (hypothetical protein)
- spt5 (transcription initiation factor Spt5)
- rpl15-1 (S60 ribosomal protein L15)
- rpl6 (60S ribosomal protein L6)
- DDB_G0273295 (hypothetical protein)
- mrpl6
- rps18 (40S ribosomal protein S18)
- rps27 (40S ribosomal protein S27)
- rps14 (40S ribosomal protein S14)
- rpl35a (S60 ribosomal protein L35a)
- rps26 (40S ribosomal protein S26)
- rps8 (40S ribosomal protein S8)
- rpl34 (S60 ribosomal protein L34)
- rpl29 (S60 ribosomal protein L29)
- ubqC (ubiquitin/ribosomal protein S27a fusion protein)
- rpsA (40S ribosomal protein SA)
- mrpl11
- rps12 (40S ribosomal protein S12)
- rpl21 (S60 ribosomal protein L21)
- rpl14 (S60 ribosomal protein L14)
- DDB_G0275829 (hypothetical protein)
- DDB_G0280287 (hypothetical protein)
- rpl18 (S60 ribosomal protein L18)
- mrps10 (ribosomal protein S10, mitochondrial)
- rpl11 (S60 ribosomal protein L11)
- rps7 (40S ribosomal protein S7)
- mrps14
- rpl28 (hypothetical protein)
- rpl13 (S60 ribosomal protein L13)
- rpl23a (S60 ribosomal protein L23a)
- rpl39 (60S ribosomal protein L39)
- mrps2
- rpl9 (60S ribosomal protein L9)
- rpl19 (S60 ribosomal protein L19)
- rps30-2 (40S ribosomal protein S30)
- rps2 (ribosomal protein S2)
- DDB_G0289469 (hypothetical protein)
- DDB_G0292882 (hypothetical protein)
- rpl5 (60S ribosomal protein L5)
- DDB_G0273771 (hypothetical protein)
- rpl3 (60S ribosomal protein L3)
- DDB_G0283861 (hypothetical protein)
- rpl8 (60S ribosomal protein L8)
- mrpl16
- rplP1 (60S acidic ribosomal protein P1)
- DDB_G0283823 (hypothetical protein)
- mrps19
- rpl4 (60S ribosomal protein L4)
- rpl36a (S60 ribosomal protein L36a)
- ubqB (ubiquitin/ribosomal protein L40 fusion protein)
- rpl37 (ribosomal protein L37)
- rpl22a (S60 ribosomal protein L22)
- rpl22 (S60 ribosomal protein L22)
- rpl31 (S60 ribosomal protein L31)
- rps24 (40S ribosomal protein S24)
- rpl17 (S60 ribosomal protein L17)
- rps21 (40S ribosomal protein S21)

Genes annotated directly: is active in, IBA | located in, IEA (5):
rpl13a, DDB_G0274959, DDB_G0283275, rps23, mrps12

Further genes annotated to more specific terms (38):
DDB_G0290147, mrpl15, rpl24, pelo, DDB_G0290299, rps25, DDB_G0281699, ubqI, ubqH, ubqA, rplP0, rpl10a, ubqN, rpl30, DDB_G0268114, ubqO, rpl7a, ubqD, DDB_G0279527, ubqG, DDB_G0290311, mrpl53, ubqJ, ubqF, rps9,
DDB_G0282441, DDB_G0292286, nedd8l2, rpl7, DDB_G0279963, DDB_G0272140, nedd8l1, DDB_G0278195, rps3, rps10, DDB_G0283273, mrps4, DDB_G0281601
